Organism: Macaca mulatta
Source: Gene Ontology annotations
Aspect: cellular component
Evidence codes: IBA biological aspect of ancestor; IEA electronic annotation

Genes annotated directly (9):
- ACTA1 (actin alpha 1, skeletal muscle): is active in, IBA | located in, IEA
- LMOD2 (leiomodin 2): is active in, IBA
- TNNT2 (troponin T2, cardiac type): located in, IEA
- TMOD4 (tropomodulin 4): is active in, IBA | located in, IEA
- LMOD1 (leiomodin 1): is active in, IBA
- TMOD3 (tropomodulin 3): located in, IEA | is active in, IBA
- LMOD3 (leiomodin 3): is active in, IBA | located in, IEA
- TMOD1 (tropomodulin 1): located in, IEA | is active in, IBA
- TMOD2 (tropomodulin 2): is active in, IBA

Further genes annotated to more specific terms (14):
A0A5F8APT4 H9H3N9 PVALEF TNNC1 TNNC2 TNNI1 TNNI2 TNNI3 TNNT1 TNNT3 TPM1 TPM2 TPM3 TPM4

GO term: striated muscle thin filament
Filaments formed of actin and associated proteins; attached to Z discs at either end of sarcomeres in myofibrils.
Identifier: GO:0005865
Parent terms: is a myofilament; part of actin cytoskeleton; part of sarcomere
Child terms with annotated genes: troponin complex (9); muscle thin filament tropomyosin (6)
